Vidofludimus
Homo sapiens, Probes & Drugs

Targets (7):
- BLANDM-1: biochemical pActivity 5.66
- DHODH (dihydroorotate dehydrogenase (quinone)): inhibitor, modulator; biochemical pActivity 7.32; cellular pActivity 5.56; drug target
- NR4A3 (nuclear receptor subfamily 4 group A member 3): biochemical pActivity 5.54
- NR4A1 (nuclear receptor subfamily 4 group A member 1): biochemical pActivity 5.51
- NR4A2 (nuclear receptor subfamily 4 group A member 2): activator; biochemical pActivity 6.4; cellular pActivity 6.46
- NR1H4 (nuclear receptor subfamily 1 group H member 4): biochemical pActivity 6.35
- JMJD7 (jumonji domain containing 7): biochemical pActivity 5.14
